# Abnormal oral frenulum morphology

Organism: Homo sapiens
Source: Human Phenotype Ontology gene annotations

An abnormality of the lingual frenulum, that is of the small fold of mucous membrane that attaches the tongue to the floor of the mouth, or the presence of accessory frenula in the oral cavity.

Genes with this phenotype in their diseases (22):
- CPLANE1 (ciliogenesis and planar polarity effector complex subunit 1): Orofaciodigital syndrome type 6 (ORPHA:2754, frequent)
- CTNNB1 (catenin beta 1): Acrofacial dysostosis, Weyers type (ORPHA:952, very frequent)
- DDX59 (DEAD-box helicase 59): Orofaciodigital syndrome type 5 (ORPHA:2919, occasional)
- DYNC2LI1 (dynein cytoplasmic 2 light intermediate chain 1): Ellis-Van Creveld syndrome (ORPHA:289, frequent)
- EVC (EvC ciliary complex subunit 1): Ellis-Van Creveld syndrome (ORPHA:289, frequent); Acrofacial dysostosis, Weyers type (ORPHA:952, very frequent)
- EVC2 (EvC ciliary complex subunit 2): Ellis-Van Creveld syndrome (ORPHA:289, frequent); Acrofacial dysostosis, Weyers type (ORPHA:952, very frequent)
- FAM149B1 (family with sequence similarity 149 member B1): Orofaciodigital syndrome type 6 (ORPHA:2754, frequent)
- GLI1 (GLI family zinc finger 1): Ellis-Van Creveld syndrome (ORPHA:289, frequent)
- KIAA0753 (KIAA0753): Orofaciodigital syndrome type 6 (ORPHA:2754, frequent)
- KIF7 (kinesin family member 7): acrocallosal syndrome (OMIM:200990, 1/59); Orofaciodigital syndrome type 6 (ORPHA:2754, frequent)
- NEK1 (NIMA related kinase 1): Orofaciodigital syndrome type 2 (ORPHA:2751, frequent)
- NR4A2 (nuclear receptor subfamily 4 group A member 2): Developmental delay-language impairment-dopa responsive dystonia-parkinsonism syndrome due to 2q24 microdeletion (ORPHA:1617, frequent)
- OFD1 (OFD1 centriole and centriolar satellite protein): Orofaciodigital syndrome type 6 (ORPHA:2754, frequent)
- PDE6D (phosphodiesterase 6D): Orofaciodigital syndrome type 6 (ORPHA:2754, frequent)
- PRKACA (protein kinase cAMP-activated catalytic subunit alpha): Ellis-Van Creveld syndrome (ORPHA:289, frequent)
- PRKACB (protein kinase cAMP-activated catalytic subunit beta): Ellis-Van Creveld syndrome (ORPHA:289, frequent)
- RIPK4 (receptor interacting serine/threonine kinase 4): CHAND syndrome (ORPHA:1401, frequent)
- TBR1 (T-box brain transcription factor 1): Developmental delay-language impairment-dopa responsive dystonia-parkinsonism syndrome due to 2q24 microdeletion (ORPHA:1617, frequent)
- TCTN3 (tectonic family member 3): Orofaciodigital syndrome type 4 (ORPHA:2753, very frequent); Orofaciodigital syndrome type 6 (ORPHA:2754, frequent)
- TMEM216 (transmembrane protein 216): Orofaciodigital syndrome type 6 (ORPHA:2754, frequent)
- TMEM231 (transmembrane protein 231): Orofaciodigital syndrome type 6 (ORPHA:2754, frequent)
- TOPORS (TOP1 binding arginine/serine rich protein, E3 ubiquitin ligase): Orofaciodigital syndrome type 6 (ORPHA:2754, frequent)

Further genes annotated to more specific terms (58):
- ADNP (activity dependent neuroprotector homeobox)
- AFF3 (ALF transcription elongation factor 3)
- ALPK3 (alpha kinase 3)
- ATP6V1B2 (ATPase H+ transporting V1 subunit B2)
- B3GLCT (beta 3-glucosyltransferase)
- BCR (BCR activator of RhoGEF and GTPase)
- C2CD3 (C2 domain containing 3 centriole elongation regulator)
- CACHD1 (cache domain containing 1)
- CD96 (CD96 molecule)
- CDC42BPB (CDC42 binding protein kinase beta)
- CDK13 (cyclin dependent kinase 13)
- CHUK (component of inhibitor of nuclear factor kappa B kinase complex)
- COL7A1 (collagen type VII alpha 1 chain)
- CRKL (CRK like proto-oncogene, adaptor protein)
- DVL1 (dishevelled segment polarity protein 1)
- DYM (dymeclin)
- EFTUD2 (elongation factor Tu GTP binding domain containing 2)
- FAM111A (FAM111 trypsin like peptidase A)
- FBXO11 (F-box protein 11)
- FEM1B (fem-1 homolog B)
- FLNA (filamin A)
- FREM1 (FRAS1 related extracellular matrix 1)
- GLI3 (GLI family zinc finger 3)
- GRHL3 (grainyhead like transcription factor 3)
- H4C5 (H4 clustered histone 5)
- HYAL2 (hyaluronidase 2)
- IFT140 (intraflagellar transport 140)
- IFT57 (intraflagellar transport 57)
- IKZF2 (IKAROS family zinc finger 2)
- IRF6 (interferon regulatory factor 6)
- KIAA0586 (KIAA0586)
- KMT2D (lysine methyltransferase 2D)
- LMNA (lamin A/C)
- MAPK1 (mitogen-activated protein kinase 1)
- MID1 (midline 1)
- MMP1 (matrix metallopeptidase 1)
- MSL2 (MSL complex subunit 2)
- NXN (nucleoredoxin)
- POU4F1 (POU class 4 homeobox 1)
- PRR12 (proline rich 12)
- ROR2 (ROR family WNT receptor 2)
- RSPO2 (R-spondin 2)
- SCNM1 (sodium channel modifier 1)
- SEPHS1 (selenophosphate synthetase 1)
- SETBP1 (SET binding protein 1)
- SLC37A4 (solute carrier family 37 member 4)
- SMARCA2 (SWI/SNF related BAF chromatin remodeling complex subunit ATPase 2)
- SPOUT1 (SPOUT domain containing methyltransferase 1)
- SPTBN1 (spectrin beta, non-erythrocytic 1)
- TAF4 (TATA-box binding protein associated factor 4)
- TBC1D24 (TBC1 domain family member 24)
- TBC1D32 (TBC1 domain family member 32)
- TBX22 (T-box transcription factor 22)
- TELO2 (telomere maintenance 2)
- WDR35 (WD repeat domain 35)
- WNT5A (Wnt family member 5A)
- ZMPSTE24 (zinc metallopeptidase STE24)
- ZRSR2 (zinc finger CCCH-type, RNA binding motif and serine/arginine rich 2)

Identifier: HP:0000190
Synonyms: Abnormality of frenum of tongue; Abnormality of lingual frenum; Abnormality of oral frenula; Abnormality of oral frenum
Parent terms: is a Abnormal oral cavity morphology
Child terms with annotated genes: Accessory oral frenulum (22); Short lingual frenulum (13); Ankyloglossia (37); Thick oral frenulum (1)
